bisindolylmaleimide i
Homo sapiens, DSigDB

Evidence: PubChem bioassay activity

Targets (7):
- CYP1A2 (cytochrome P450 family 1 subfamily A member 2)
- CYP3A4 (cytochrome P450 family 3 subfamily A member 4): Potency 12.5893 uM
- EHMT2 (euchromatic histone lysine methyltransferase 2): Potency 14.1254 uM; Potency 17.7828 uM
- MAPK1 (mitogen-activated protein kinase 1): Potency 0.7943 uM; Potency 1.2589 uM
- MAPT (microtubule associated protein tau): Potency 12.5893 uM
- TDP1 (tyrosyl-DNA phosphodiesterase 1): Potency 23.715 uM
- USP1 (ubiquitin specific peptidase 1): Potency 50.1187 uM
